# molybdate ion transport

Organism: Canis lupus familiaris
Source: Gene Ontology annotations
Aspect: biological process
Evidence codes: IEA electronic annotation

The directed movement of molybdate (MoO4 2-) ions into, out of or within a cell, or between cells, by means of some agent such as a transporter or pore. Molybdate is the bivalent anion derived from molybdic acid.

Genes annotated directly (1):
- SLC61A1 (solute carrier family 61 member 1): involved in, IEA

Identifier: GO:0015689
Parent terms: is a inorganic anion transport
